# lung carcinoma

Organism: Xenopus laevis
Source: Alliance of Genome Resources disease annotations
Further genes annotated only to more specific terms: 536
Evidence codes: IEA electronic annotation

A lung cancer that has material basis in abnormally proliferating cells derives from epithelial cells and is located in the lungs and has symptom cough and has symptom chest discomfort or pain and has symptom weight loss and has symptom hemoptysis.

Associated genes (22):
- jak2.S (Janus kinase 2 (a protein tyrosine kinase) S homeolog): marker via orthology, IEA based on JAK2 (Hsa)
- foxa1.L (forkhead box A1 L homeolog): implicated via orthology, IEA based on FOXA1 (Hsa)
- crkl.S (v-crk avian sarcoma virus CT10 oncogene homolog-like S homeolog): marker via orthology, IEA based on CRKL (Hsa)
- arhgap44.L (Rho GTPase activating protein 44 L homeolog): marker via orthology, IEA based on ARHGAP44 (Hsa)
- foxa1.S (forkhead box A1 S homeolog): implicated via orthology, IEA based on FOXA1 (Hsa)
- cyp24a1.S (cytochrome P450 family 24 subfamily A member 1 S homeolog): implicated via orthology, IEA based on CYP24A1 (Hsa)
- ace.L (angiotensin I converting enzyme L homeolog): marker via orthology, IEA based on ACE (Hsa)
- crkl.L (v-crk avian sarcoma virus CT10 oncogene homolog-like L homeolog): marker via orthology, IEA based on CRKL (Hsa)
- strap.S (serine/threonine kinase receptor associated protein S homeolog): implicated via orthology, IEA based on STRAP (Hsa)
- arhgap44.S (Rho GTPase activating protein 44 S homeolog): marker via orthology, IEA based on ARHGAP44 (Hsa)
- mdc1.L (mediator of DNA damage checkpoint 1 L homeolog): marker via orthology, IEA based on MDC1 (Hsa)
- sox9.S (SRY-box 9 S homeolog): implicated via orthology, IEA based on SOX9 (Hsa)
- map2k7.S (mitogen-activated protein kinase kinase 7 S homeolog): implicated via orthology, IEA based on MAP2K7 (Hsa)
- cyp24a1.L (cytochrome P450 family 24 subfamily A member 1 L homeolog): implicated via orthology, IEA based on CYP24A1 (Hsa)
- apoe.L (apolipoprotein E L homeolog): implicated via orthology, IEA based on APOE (Hsa)
- muc4.L (mucin 4, cell surface associated L homeolog): marker via orthology, IEA based on MUC4 (Hsa)
- muc4.S (mucin 4, cell surface associated S homeolog): marker via orthology, IEA based on MUC4 (Hsa)
- apoe.S (apolipoprotein E S homeolog): implicated via orthology, IEA based on APOE (Hsa)
- sox9.L (SRY-box 9 L homeolog): implicated via orthology, IEA based on SOX9 (Hsa)
- strap.L (serine/threonine kinase receptor associated protein L homeolog): implicated via orthology, IEA based on STRAP (Hsa)
- jak2.L (Janus kinase 2 (a protein tyrosine kinase) L homeolog): marker via orthology, IEA based on JAK2 (Hsa)
- map2k7.L (mitogen-activated protein kinase kinase 7 L homeolog): implicated via orthology, IEA based on MAP2K7 (Hsa)

Identifier: DOID:3905
Synonyms: carcinoma of lung
Parent terms: is a lung cancer; is a carcinoma
Child terms with annotated genes: lung pleomorphic carcinoma (4); lung non-small cell carcinoma (528); lung small cell carcinoma (61); asbestos-related lung carcinoma (6)
